# regulation of mitotic cell cycle, embryonic (GO:0009794)

Organism: Danio rerio
Source: FishEnrichr library GO Biological Process GeneRIF Predicted zscore
Set type: genes predicted for the term from their co-expression with genes already linked to it

Genes (120):
ahctf1 ajuba anln apela arf1 asb11 aspm asz1 aurka aurkb avd bmb brca2 buc caprin2 ccnb1 ccnd1 ccne1 cdc25b cdh1 cdk1 cdk2 cdk9 cdt1 cenpw
chd7 cnot8 ctcf ctnna1 ctsba cyp11a1.1 ddx27 ddx39ab desi2 dhfr dkc1 dtl dvl2 eif4ebp3l elavl1a elavl2 epcam esco2 ezh2 fbl foxh1 gdf3 gdf9 gspt1l hcfc1a
hdac1 hells hmmr id1 irag2 kri1 lbr lnx2b mapk14a metap2b micall2a micall2b mkks nanog ncapd2 ncaph nipblb nolc1 nucleolin nusap1 ofd1 pak4 pcna pip5k1aa piwil2
plk1 plrg1 pou5f3 prim1 prmt6 rac1a racgap1 rad21a rap1aa rarab rbpja ror2 ruvbl1 ruvbl2 ryk sae1 sall4 sass6 selenoh slc43a1a smad5 smarca4a smo smyd5 snai1a
snu13b sox11b sox19a sox3 ssrp1a tbp tbx16 tdgf1 tmprss4a tnpo2a top2a tor1 ttk uhrf1 unga utp25 vangl2 vox vrtn wee1
